metanephric glomerular capillary formation
Homo sapiens, Gene Ontology annotations

The process that gives rise to a metanephric glomerular capillary. This process pertains to the initial formation of a structure from unspecified parts.

Identifier: GO:0072277
Parent terms: is a glomerular capillary formation; part of metanephric glomerulus vasculature morphogenesis
Aspect: biological process
Evidence codes: IEA electronic annotation; ISS sequence or structural similarity

Genes annotated directly (3):
- PDGFRB (platelet derived growth factor receptor beta): involved in, ISS; IEA
- TCF21 (transcription factor 21): involved in, ISS; IEA
- PDGFRA (platelet derived growth factor receptor alpha): involved in, ISS; IEA
